Organism: Schizosaccharomyces pombe
Source: PomBase single-locus phenotype annotations

Genes whose perturbation gives this phenotype (3):
- htb1 (histone H2B Htb1): htb1-G52D (amino_acid_mutation, Not assayed or wild type, Flow cytometry data) PMID:38718864; htb1-G52D (amino_acid_mutation, Not assayed or wild type, microscopy) PMID:38718864; htb1-P102L (amino_acid_mutation, Not assayed or wild type, Flow cytometry data) PMID:38718864; 1 more
- orc1 (origin recognition complex subunit Orc1): orp1-4 (unknown, Not assayed or wild type, Other) PMID:16849602
- cdc45 (DNA replication pre-initiation complex subunit Cdc45): sna41-928 (unknown, Not assayed or wild type, Other) PMID:16849602

Phenotype: decreased DNA synthesis involved in mitotic DNA replication
A cellular process phenotype observed in the vegetative growth phase of the life cycle in which the synthesis of DNA that occurs as part of DNA replication is decreased.
Identifier: FYPO:0005159
Synonyms: decreased DNA biosynthetic process involved in mitotic DNA replication; decreased DNA synthesis involved in DNA replication during mitotic cell cycle; decreased DNA synthesis involved in mitotic DNA replication during vegetative growth; reduced DNA synthesis involved in mitotic DNA replication
Parent terms: is a abnormal mitotic DNA replication
